Organism: Saccharomyces cerevisiae S288C
Source: Saccharomyces Genome Database phenotype annotations

Genes whose perturbation gives this phenotype (14):
- RMD9 (Rmd9p): overexpression, classical genetics, stationary, increased ATP levels compared to wt cells PMID:38713053
- VIP1 (inositol polyphosphate kinase VIP1): null, classical genetics, small but significant increase in ATP levels relative to wt PMID:40291979
- ZWF1 (glucose-6-phosphate dehydrogenase): null, classical genetics, allyl alcohol (0.6mM), slight increase in ATP content after exposure to allyl alcohol in contrast to the decease observed i PMID:41009611
- PAP1 (polynucleotide adenylyltransferase PAP1): conditional, classical genetics, permissive temperature (25°C), significant increase in cellular ATP content; similar results with pap1-5 PMID:19324962
- PUP2 (proteasome core particle subunit alpha 5): reduction of function, classical genetics, YPG, ATP production is increased from 89 ± 3 nM/μg total protein in wt cells to 428 ± 73 nM/μg total prot PMID:40180294
- SNF1 (AMP-activated serine/threonine-protein kinase catalytic subunit SNF1): null, classical genetics, terazosin (30–60μM), treatment of the null mutant with terazosin results in a rapid increase in ATP levels in contrast to PMID:42426853
- RPO21 (DNA-directed RNA polymerase II core subunit RPO21): reduction of function, classical genetics, increased adenosine-5′-triphosphate (ATP) levels relative to wt PMID:38177677
- GND2 (phosphogluconate dehydrogenase (decarboxylating) GND2): null, classical genetics, allyl alcohol (0.6mM), slight increase in ATP content after exposure to allyl alcohol in contrast to the decease observed i PMID:41009611
- CDC48 (AAA family ATPase CDC48): conditional, classical genetics, 1.5-fold increase in ATP relative to wt PMID:36761826
- SMN1 (Smn1p): null, classical genetics, very small increase in the levels of ATP relative to wt cells PMID:35123996
- CAR1 (arginase): overexpression, classical genetics, acetic acid (5.0mg/ml), significant 3.23-fold increase in intracellular ATP content in the overexpressor relative to wt cell PMID:38882181
- HXK2 (hexokinase 2): null, classical genetics PMID:33022992; null, classical genetics, fructose (2%), null mutant has increased ATP levels in both whole cell extract and in live yeast cells grown in fru PMID:38697344; null, classical genetics, glucose (2%), null mutant has a 50-70% increase in ATP levels in both whole cell extract and in live yeast cells g PMID:38697344
- AAG1 (TORC1-signaling effector AAG1): null, homozygous diploid, stationary, increased ATP levels compared to wt cells; similar results in a CEN.PK haploid null mutant PMID:38713053
- TPM1 (tropomyosin TPM1): null, classical genetics, increased ETC-complex activity is accompanied by a concomitant increase in ATP levels in the null mu PMID:42341033

Phenotype: chemical compound accumulation: increased (ATP)
Parent terms: is a chemical compound accumulation: increased
